Sarcoma soft tissue
Homo sapiens, PanelApp Australia gene panels (green: diagnostic grade; amber: borderline; red: low evidence)

This panel contains genes associated with soft tissue sarcoma. Only ‘Green’ genes should be tested and analysed for clinical testing, as they have sufficient peer-reviewed published evidence of association with soft tissue sarcoma and are clinically actionable for diagnostic and/or predictive genetic testing. Ensure testing includes copy number variant (CNV) analysis, as CNVs contribute to a clinically significant proportion of pathogenic variants associated with familial risk of cancer. This panel has been compared against the Genomics England PanelApp and aligned with any assessments by ClinGen. This panel has been developed under the guidance of experts in cancer genetics (Dr Helen Mar Fan and Dr Nicola Poplawski).

Parent terms: is a Cancer Predisposition

Genes on the panel (17):
- BRCA1 (BRCA1 DNA repair associated): green, (monoallelic; Soft tissue sarcoma, MONDO:0018078; Sarcoma, MONDO:0005089)
- BRCA2 (BRCA2 DNA repair associated): green, (monoallelic; Soft tissue sarcoma, MONDO:0018078; Sarcoma, MONDO:0005089)
- BUB1B (BUB1 mitotic checkpoint serine/threonine kinase B): green, (biallelic; Soft tissue sarcoma, MONDO:0018078; Sarcoma, MONDO:0005089)
- DICER1 (dicer 1, ribonuclease III): green, (monoallelic; Soft tissue sarcoma, MONDO:0018078; Sarcoma, MONDO:0005089)
- HRAS (HRas proto-oncogene, GTPase): green, (monoallelic; Soft tissue sarcoma, MONDO:0018078; Sarcoma, MONDO:0005089)
- MLH1 (mutL homolog 1): green, (biallelic; Soft tissue sarcoma, MONDO:0018078; Sarcoma, MONDO:0005089)
- MSH2 (mutS homolog 2): green, (biallelic; Soft tissue sarcoma, MONDO:0018078; Sarcoma, MONDO:0005089)
- MSH6 (mutS homolog 6): green, (biallelic; Soft tissue sarcoma, MONDO:0018078; Sarcoma, MONDO:0005089)
- NBN (nibrin): green, (biallelic; Soft tissue sarcoma, MONDO:0018078; Sarcoma, MONDO:0005089)
- NF1 (neurofibromin 1): green, (monoallelic; Soft tissue sarcoma, MONDO:0018078; Sarcoma, MONDO:0005089)
- PMS2 (PMS1 homolog 2, mismatch repair system component): green, (biallelic; Soft tissue sarcoma, MONDO:0018078; Sarcoma, MONDO:0005089)
- POT1 (protection of telomeres 1): amber, (monoallelic; Soft tissue sarcoma, MONDO:0018078; Sarcoma, MONDO:0005089) PMID:37466057
- RB1 (RB transcriptional corepressor 1): green, (monoallelic; Soft tissue sarcoma, MONDO:0018078; Sarcoma, MONDO:0005089)
- SMARCA4 (SWI/SNF related BAF chromatin remodeling complex subunit ATPase 4): green, (monoallelic; Soft tissue sarcoma, MONDO:0018078; Sarcoma, MONDO:0005089)
- SMARCB1 (SWI/SNF related BAF chromatin remodeling complex subunit B1): green, (monoallelic; Soft tissue sarcoma, MONDO:0018078; Sarcoma, MONDO:0005089)
- TP53 (tumor protein p53): green, (monoallelic; Soft tissue sarcoma, MONDO:0018078; Sarcoma, MONDO:0005089)
- WRN (WRN RecQ like helicase): green, (biallelic; Soft tissue sarcoma, MONDO:0018078; Sarcoma, MONDO:0005089)
